Organism: Caenorhabditis elegans
Source: Gene Ontology annotations
Aspect: biological process
Evidence codes: IEA electronic annotation; IMP mutant phenotype

Genes annotated directly (2):
- sel-9 (Suppressor/enhancer of lin-12 protein 9): involved in, IMP PMID:10366590
- kqt-3 (Potassium voltage-gated channel subfamily KQT member 1): involved in, IEA

Further genes annotated to more specific terms (210):
unc-17 cni-1 F10C2.5 snt-2 syx-4 unc-26 vps-34 ccd-5 asic-1 sbt-1 pop-1 arf-1 Y39A1A.21 slo-2 sphk-1 swan-1 dpy-23 wts-1 bec-1 mef-2 gldi-7 unc-93 eipr-1 rab-37 ced-7
rme-8 mtm-1 dgk-1 pad-1 snt-5 unc-29 F41H10.4 unc-36 rga-1 uig-1 sdpn-1 chc-1 grk-2 bbs-8 aex-4 rab-7 nhx-2 srgp-1 nfm-1 nlg-1 abl-1 arf-6 rme-6 gcy-9 zmp-2
rom-3 npr-1 csq-1 vps-52 ced-6 C18B2.5 rab-6.2 sup-10 rom-4 lin-2 cpx-1 aex-1 erm-1 aex-3 syd-2 stim-1 glo-2 cdc-42 mca-3 vha-5 gakh-1 snt-6 cdka-1 frpr-18 nlp-40
syx-3 sam-4 cnt-2 vps-53 mrck-1 vit-6 DH11.5 pag-3 mon-2 T27E4.1 pat-2 gck-1 unc-112 tom-1 sep-1 gex-3 hid-1 Y92H12A.2 aex-2 sand-1 arl-8 cnt-1 vps-50 nrf-5 mec-15
ric-19 nspg-6 acy-1 gar-3 wah-1 pept-1 aex-5 pph-5 tbc-2 sym-4 sac-2 plc-1 casy-1 dkf-1 rbf-1 W09G3.8 snpn-1 fkb-2 ced-12 ced-2 snt-7 Y57G11C.22 mif-3 dop-2 sng-1
gpx-1 dsc-1 ath-1 snt-1 tsp-17 jph-1 ZK669.5 R02C2.1 che-11 abi-1 fbxl-1 dec-7 mom-5 sel-5 egl-3 T06D8.9 vps-51 mps-4 wsp-1 slo-1 unc-104 ftt-2 sue-1 pdf-1 cup-4
ced-10 unc-41 toca-1 pdr-1 ccb-1 sel-2 asna-1 dhc-1 egl-21 mig-14 F54C9.7 ccm-3 C18F10.7 mctp-1 aak-2 unc-10 tat-5 ltah-1.2 nekl-2 B0041.5 gsk-3 ric-7 mps-3 rho-1 emb-9
flp-2 toca-2 rig-6 sorf-2 ulp-4 unc-32 ndk-1 inx-16 rund-1 aex-6 fkb-8 mtm-3 pld-1 rap-1 snt-4 rfgp-1 C15C8.4 mps-1 wve-1 snt-3 gsa-1 gex-2 cla-1 tat-1 piki-1
ced-1 pkc-1 ida-1 cdk-5 vha-12 egl-8 eat-17 sorf-1 unc-18 wnk-1

GO term: regulation of transport
Any process that modulates the frequency, rate or extent of the directed movement of substances (such as macromolecules, small molecules, ions) into, out of or within a cell, or between cells, by means of some agent such as a transporter or pore.
Identifier: GO:0051049
Parent terms: is a regulation of localization
Regulates: regulates transport
Child terms with annotated genes: regulation of endocytosis (50); regulation of lipid transport (10); regulation of intracellular transport (46); regulation of organic acid transport (4); regulation of transmembrane transport (9); regulation of monoatomic ion transport (15); regulation of secretion (84); positive regulation of transport (117); negative regulation of transport (34); regulation of protein transport (31); regulation of neurotransmitter transport (37); regulation of amine transport (12); regulation of vesicle-mediated transport (69); regulation of peptide transport (10); regulation of synaptic vesicle transport (8); regulation of synaptic vesicle recycling (1)
